Organism: Rattus norvegicus
Source: Rat Genome Database disease ontology annotations
Evidence codes: ISO sequence orthology

Genes annotated directly (6):
- Dnm2 (dynamin 2): ISO from ClinVar PMID:16199547
- Mtm1 (myotubularin 1): ISO from ClinVar PMID:25741868
- Mtmr14 (myotubularin related protein 14): ISO from ClinVar PMID:17008356
- Myf6 (myogenic factor 6): ISO from ClinVar PMID:17576681
- Ryr1 (ryanodine receptor 1): ISO from ClinVar PMID:25658027
- Ttn (titin): ISO from ClinVar PMID:25589632

Further genes annotated to more specific terms (1):
Ccdc78

Disease: autosomal dominant centronuclear myopathy
A centronuclear myopathy that has material basis in autosomal dominant inheritance.
Identifier: DOID:0111217
Synonyms: AD-CNM
Parent terms: is a autosomal dominant disease; is a centronuclear myopathy
Child terms with annotated genes: centronuclear myopathy 1 (4); centronuclear myopathy 4 (1)
